Organism: Saccharomyces cerevisiae S288C
Source: Alliance of Genome Resources disease annotations
Evidence codes: IEA electronic annotation

Associated genes (1):
- PMI40 (mannose-6-phosphate isomerase PMI40): implicated via orthology, IEA based on MPI (Hsa)

Disease: congenital disorder of glycosylation Ib
A congenital disorder of glycosylation I that is characterized by protein-losing enteropathy, cyclic vomiting, profound hypoglycemia, failure to thrive, liver fibrosis, protein-losing enteropathy with hypoalbuminaemia, life-threatening intestinal bleeding of diffuse origin, protein C and S deficiency, low anti-thrombine III levels and has material basis in compound heterozygous mutation in the gene encoding mannosephosphate isomerase on chromosome 15q24.
Identifier: DOID:0080554
Synonyms: carbohydrate-deficient glycoprotein syndrome type 1B; CDG1B; CDG, GASTROINTESTINAL TYPE; CDG Ib; CDGIb; congenital disorder of glycosylation 1b
Parent terms: is a congenital disorder of glycosylation type I; is a autosomal recessive disease
